Organism: Rattus norvegicus
Source: Gene Ontology annotations
Aspect: biological process
Evidence codes: IBA biological aspect of ancestor; IEA electronic annotation; ISO sequence orthology; ISS sequence or structural similarity

Genes annotated directly (5):
- Cd22 (CD22 molecule): involved in, IBA; ISO
- Ahr (aryl hydrocarbon receptor): involved in, ISO
- Mzb1 (marginal zone B and B1 cell-specific protein): involved in, ISS; IEA; ISO
- Ikzf3 (IKAROS family zinc finger 3): involved in, IEA; ISO
- Siglecg (sialic acid binding Ig-like lectin G): involved in, IEA; ISO

Further genes annotated to more specific terms (68):
- Prdm1 (PR/SET domain 1)
- Il13ra1 (interleukin 13 receptor subunit alpha 1)
- Cd81 (Cd81 molecule)
- Tnfrsf13b (TNF receptor superfamily member 13B)
- Rc3h1 (ring finger and CCCH-type domains 1)
- Casp3 (caspase 3)
- Tnfsf4 (TNF superfamily member 4)
- Inpp5d (inositol polyphosphate-5-phosphatase D)
- Cdkn2a (cyclin-dependent kinase inhibitor 2A)
- Il10 (interleukin 10)
- Mir185 (microRNA 185)
- Mnda
- Chrnb2 (cholinergic receptor nicotinic beta 2 subunit)
- Tnfsf13 (TNF superfamily member 13)
- Ticam1 (TIR domain containing adaptor molecule 1)
- Tnfrsf13c (TNF receptor superfamily member 13C)
- Peli1 (pellino E3 ubiquitin protein ligase 1)
- Tlr4 (toll-like receptor 4)
- Ctla4 (cytotoxic T-lymphocyte-associated protein 4)
- Cd40 (CD40 molecule)
- Cd40lg (CD40 ligand)
- Cd320 (CD320 molecule)
- Atm (ATM serine/threonine kinase)
- Prlr (prolactin receptor)
- Sash3 (SAM and SH3 domain containing 3)
- Tnfrsf21 (TNF receptor superfamily member 21)
- Tirap (TIR domain containing adaptor protein)
- Slc39a10 (solute carrier family 39 member 10)
- Mif (macrophage migration inhibitory factor)
- Il5 (interleukin 5)
- Ada (adenosine deaminase)
- Nfatc2 (nuclear factor of activated T-cells 2)
- Il7 (interleukin 7)
- Tcf3 (transcription factor 3)
- Card11 (caspase recruitment domain family, member 11)
- Pawr (pro-apoptotic WT1 regulator)
- Tnfsf13b (TNF superfamily member 13b)
- Cd74 (CD74 molecule)
- Mef2c (myocyte enhancer factor 2C)
- Tfrc (transferrin receptor)
- Il4 (interleukin 4)
- Tyrobp (transmembrane immune signaling adaptor Tyrobp)
- Cd300a (Cd300a molecule)
- Pkn1 (protein kinase N1)
- Wnt3a (Wnt family member 3A)
- Cdkn1a (cyclin-dependent kinase inhibitor 1A)
- Vav3 (vav guanine nucleotide exchange factor 3)
- Il21 (interleukin 21)
- Il2 (interleukin 2)
- Fcgr2b (Fc gamma receptor 2B)
- Il13 (interleukin 13)
- Ephb2 (Eph receptor B2)
- Nckap1l (NCK associated protein 1 like)
- Tlr9 (toll-like receptor 9)
- Bcl2 (BCL2, apoptosis regulator)
- Clcf1 (cardiotrophin-like cytokine factor 1)
- Ptprc (protein tyrosine phosphatase, receptor type, C)
- Irs2 (insulin receptor substrate 2)
- Cd24 (CD24 molecule)
- Btla (B and T lymphocyte associated)
- Atad5 (ATPase family, AAA domain containing 5)
- Bmi1 (BMI1 proto-oncogene, polycomb ring finger)
- Cd38 (CD38 molecule)
- Btk (Bruton tyrosine kinase)
- Gpr183 (G protein-coupled receptor 183)
- Tnfrsf4 (TNF receptor superfamily member 4)
- Bcl6 (BCL6, transcription repressor)
- Lyn (LYN proto-oncogene, Src family tyrosine kinase)

GO term: regulation of B cell proliferation
Any process that modulates the frequency, rate or extent of B cell proliferation.
Identifier: GO:0030888
Synonyms: regulation of B lymphocyte proliferation; regulation of B-cell proliferation; regulation of B-lymphocyte proliferation
Parent terms: is a regulation of lymphocyte proliferation; is a regulation of B cell activation
Regulates: regulates B cell proliferation
Child terms with annotated genes: negative regulation of B cell proliferation (21); positive regulation of B cell proliferation (48)
